Relations of Homo sapiens RNF133 in curated interaction databases, through Pathway Commons

RNF133 interacts with ACP2 (BioGRID) [PMID 33961781]; ANO6 (BioGRID) [PMID 33961781]; ARMC9 (BioGRID) [PMID 33961781]; BMPR1A (BioGRID) [PMID 33961781]; CD14 (BioGRID) [PMID 33961781]; DISP1 (BioGRID) [PMID 33961781]; GBF1 (BioGRID) [PMID 33961781]; GLRB (BioGRID) [PMID 33961781]; MECR (BioGRID) [PMID 33961781]; MFAP3 (BioGRID) [PMID 33961781]; NME2P1 (BioGRID) [PMID 33961781]; NOCT (BioGRID) [PMID 33961781]; NUP35 (BioGRID) [PMID 33961781]; OSMR (BioGRID) [PMID 33961781]; PKD2 (BioGRID) [PMID 33961781]; PTPRD (BioGRID) [PMID 33961781]; PTPRF (BioGRID) [PMID 33961781]; RNF149 (BioGRID) [PMID 33961781]; SRC (BioGRID) [PMID 33961781]; UBE2C (BioGRID) [PMID 35831855]; UBE2H (IntAct/BioGRID) [PMID 19549727]; UBE2I (IntAct/BioGRID) [PMID 19549727]; UBE2J1 (BioGRID) [PMID 35831855]; UGCG (BioGRID) [PMID 33961781].